# MYBL1 (MYB proto-oncogene like 1)

Organism: Homo sapiens
Source: ChEA3 tissue library, fibroblast
Content: genes co-expressed with the factor in samples of this tissue

Co-expressed genes (300):
MET, ANLN, CEP55, RACGAP1, SHCBP1, CORO1C, TCF19, BIRC2, NCEH1, MKI67, ZNF367, TPX2, CRIM1, SPDL1, PRC1, SERTAD2, NSD2, TOP2A, ETS1, KNL1, IQGAP3, CDCA2, RASA1, SMURF2, ARHGAP11A,
CIP2A, DOCK10, CKAP2L, KIF4A, ALCAM, KIF11, CENPI, NCAPG2, BRIP1, KIF23, ECT2, TFDP1, SGO2, TRIO, SUZ12, MSN, SMC2, FGF5, EPG5, NEMP1, CENPO, UHMK1, PICALM, RBL1, KIF5B,
TMPO, PLK4, KCNQ5, DIAPH3, KIFC1, ERLIN1, CDK2, RANGAP1, ASPM, SLC7A1, INCENP, AURKA, RRM1, GTSE1, CREB3L2, ITGB1, CNTROB, RGMB, ATP8B1, PURB, CCNA2, MBNL1, SACK1D, IQGAP1, DCK,
CDCA8, FRMD6, STK39, STIL, SPAG5, KIF15, UHRF1, TACC3, SMC4, PI4K2B, ACTR2, ZFP91, LRRC59, NCAPG, MELK, DEK, TEAD1, MARCHF4, ABL2, KATNAL1, PLEKHA2, FANCI, TRAM2, KIF24, TOPBP1,
KIF18B, CENPF, RRM2, PAK2, YWHAH, WNT5B, FMN2, BMAL2, TPM4, HMMR, NCAPD3, PDE1C, KIF14, OXSR1, WDR76, CKAP5, ANKRD13A, NECTIN3, MTCL2, PPP3R1, UBE3C, SLAIN2, KIF2C, FOSL1, POLQ,
KIF18A, UAP1, IPO7, ERCC6L, NCAPH, ESPL1, YAP1, RAD54L, FOXM1, TEX14BP, PRR11, RB1, GPD2, MYH9, FIGNL1, DNMT1, RTTN, NCAPD2, ACTN4, NUF2, WDR62, OXTR, CTNNAL1, HSP90AA1, HNRNPUL2,
FRYL, RAB3B, TRIP12, TUBB6, DEPDC1, KPNB1, LMO7, KCNMA1, TPM1, ATAD2, LMNB2, USP12, UBP1, FOXD1, CDC45, ANKRD52, ATP2B4, AC008522.1, H2AX, FAM111B, PSMD2, E2F1, DIAPH1, MYOF, SYNCRIP,
ARHGAP29, HP1BP3, TUBB4B, KIAA1549L, HJURP, XPO6, PPP2R3A, ITPRID2, NUP153, NEURL1B, ASXL1, E2F8, MCMBP, CIT, CSPG4, FANCA, TRIP13, RP11-564D11.3, DCBLD2, AHNAK, CDC27, KIF20B, SMTN, EIF4G1, SKA1,
LMNB1, CAVIN1, SAMD4A, XPO1, BNC1, PHF19, SMCHD1, ARHGEF28, GAS2L3, SUV39H1, AHCTF1, MICAL3, FGF2, STAG1, BUB1, CENPN, MACIR, TYMS, CDCA5, FLNC, BRCA2, CCDC15, PKMYT1, RFWD3, BPNT2,
SACS, MTPN, GCSAM, DNAJC9, FEZ2, SSR3, BCAR3, SAPCD2, PCNT, ITGA3, MICAL2, PRKAA1, ROCK1, HAS2, UBL3, ATP13A3, DHFR, SERPINE1, PLK1, PALS1, MYPN, TUBA1B, EIF4G2, PBRM1, TROAP,
CAB39, ERBIN, E2F7, ICMT, ANKLE2, DLG1, NOTCH2, HERC4, PRPS1, FEN1, KIF20A, USP1, SPECC1L, UGGT1, ASPH, MCM10, MAPRE1, PDLIM5, ASAP2, POFUT1, NCKAP1, ODF2, ELL2, DONSON, PDS5A,
NEK7, TUBA1C, SLC25A24, CHAMP1, RP11-258C19.4, CCNF, DOP1B, KCTD9, HACD2, LRRC8C, CDK12, MCM4, DNAJC13, EZH2, CLSPN, NUTF2P5, NUP50, CCP110, BICD2, CCDC85A, PTPN14, PPIF, CSE1L, DCLRE1B, HASPIN
